Gene set: Uterine Corpus Sarcoma
Species: Homo sapiens
Database: Harmonizome dataset DisGeNET Gene-Disease Associations
Description: An uterine corpus cancer that is located_in the muscles of the uterus or located_in other tissues that support the uterus. (Human Disease Ontology, DOID_5165)
Link: https://www.disgenet.org/browser/0/1/0/C0338113
Set type: disease
Association: gene-disease associations curated from genetic association studies
Measurement: genetic association by data aggregation from genome-wide association and other genetic association studies

Genes (29):
LRP1 RPSA HPRT1 NACC1 PTEN SMARCA4 TBC1D9 TBP BCOR YWHAE ME1 PGRMC1 EPHA3 SMUG1 ABCB1 UBC MVP MSH2 DCK PTPRA SCN1A MKS1 HMBS TP53 LDHA
ALK NUTM2A PPP1R2C AKT3
